Transcription factor: RFX7 (regulatory factor X7)
Species: Homo sapiens
Database: ChEA3 tissue library, all tissues
Content: genes co-expressed with the factor in samples of this tissue

Co-expressed genes (300):
CNOT1, USP24, EP300, TOP2B, MED13L, USP34, DDX17, SMG1, AGPS, ZKSCAN8, GSK3B, UBR5, TRRAP, MSI2, HNRNPA3, SFPQ, WNK1, RBM12, NR2C2, KMT2A, HELZ, KAT6A, MYCBP2, CHD6, RANBP2,
HNRNPU, NUP153, GTF2I, KDM3B, TRIP12, UBXN7, HUWE1, CDK6, YLPM1, POM121C, AC011290.5, TARDBP, NSD1, CDK12, CLASP1, ZNF207, TRIM24, MYB, CREBZF, SF3B1, PRPF8, NSD3, SRRM2, ICE1, NUFIP2,
NIN, PCM1, SLC38A1, HNRNPA1, PANK3, MED13, USP7, PHF6, SP1, RP11-49C9.2, UBR4, MDN1, ARID1A, PDE7A, BTAF1, ANAPC1, RPRD2, BCLAF1, NFAT5, CREBBP, MED14, PPP4R3A, PABPC1, SCAF4, BRWD3,
UBP1, GS1-304P7.2, DIDO1, EIF4G2, MBTD1, SPEN, XPO1, SCAF8, CAPRIN1, TET3, CHD4, PTBP3, UHRF2, HNRNPD, STRN, MARF1, AFF1, MIB1, PCYOX1L, RNF169, SP3, TPR, ILF3, KANSL1, PRKDC,
SMARCC1, ZRANB2, GATAD2B, U2SURP, ATF7IP, PLCG1, HECTD1, PUM1, SMG7, MAP4K3, OTUD4, POM121, WDR19, QSER1, ANKRD17, UBE4B, DHX15, SNRNP200, BLTP1, CELF2, ARPP19, HTT, ZNF592, MKI67, SLC25A36,
ZFR, ZNF609, PDS5A, BIRC6, RNF111, SRCAP, YTHDC2, JMJD1C, ZNF507, SETD2, TCF20, EPC2, ZMYM3, RBM33, NIPBL, AHCTF1, KDM3A, OGT, DHX9, TRIM33, DICER1, HERC1, NONO, EIF4B, PIKFYVE,
DDX6, IKZF1, NSD2, MEX3C, ABHD17B, RALGAPB, SMARCA5, SOS1, ZMYM2, EP400, KMT2C, TAS2R50, PLAGL2, PRDM2, G3BP2, RPRD1B, RIC1, BICD1, ZFC3H1, PTAR1, BAZ2A, SMAD4, PATL1, MACF1, TOPBP1,
RELCH, OGA, NKTR, HNRNPR, CEP170, CHD2, IREB2, TMEM131, CD2AP, GTF3C4, WAC, OTULIN, ZNF805, FOXN3, ATXN7, TRAPPC10, TNPO1, ASXL1, CCDC14, AFF4, HECTD4, WAPL, NUTM2D, ARL5A, ACTR2,
SYNCRIP, TNRC6A, USO1, CEP350, NF1, POLR2A, MGA, ASCC3, ZC3H11A, CHSY1, IPO5, PTPRD, SACS, CBL, POU2F1, CKAP5, REST, DYRK1A, TPT1, ADNP2, TAB2, THAP12, TNKS2, RP11-488L18.4, LSM14A,
ROBO1, ACIN1, CHD8, PHIP, SON, DMTF1, CEP95, HNRNPA2B1, TMEM181, FUBP1, CPSF7, USF3, SEPTIN14P12, MRPL37P1, HP1BP3, UBE3A, TAOK1, TPP2, CAND1, FAR1, CGGBP1, LDLRAD4, RAPGEF6, HCFC1, ZMYM4,
AP1G1, PRP4K, DDX3X, FXR1, DDI2, MBD5, HNRNPDL, ARHGEF6, FRYL, ATP11B, TRIM44, NUP210, ATXN2L, PCF11, PIK3CA, RBM27, MTRNR2L1, BMP2K, ANAPC4, ZNF532, ALMS1, NUDT21, RBM25, UTRN, SLC12A6,
LMNB1, ASXL2, MYSM1, RBM26, HNRNPUL1, R3HDM1, DOCK11, SESN3, PAG1, ATM, PPP1CC, DIP2B, C21orf91, MTRNR2L8, ZBED4, CPSF6, RNF38, ITPR2, STT3B, PHF12, HNRNPH3, SMARCD1, TMEM131L, WDR33, WDFY3
